Organism: Homo sapiens
Source: Harmonizome dataset DisGeNET Gene-Disease Associations
Set type: disease
Association: gene-disease associations curated from genetic association studies
Measurement: genetic association by data aggregation from genome-wide association and other genetic association studies

Genes (16):
ABHD12 ADNP CRYAB CRYGA CRYGB CRYGD EPHA2 KCNJ13 LEMD2 PAX6 RECQL4 SIPA1L3 SLC16A12 TGM3 TRNT1 UNC45B

Set: Juvenile Cataract
A type of cataract that is not apparent at birth but that arises in childhood or adolescence. (Human Phenotype Ontology, HP_0001118)
Link: https://www.disgenet.org/browser/0/1/0/C0302254
